Transcription factor: POLR1A (RNA polymerase I subunit A)
Species: Homo sapiens
Database: TFLink, small- and large-scale evidence

Targets (1):
E2F1
